Gene list: PMC10995332__F2
Species: Homo sapiens
Database: Harmonizome dataset PFOCR Pathway Figure Associations 2024
Description: Underlying mechanism and targeted therapy strategy of miRNAs cross-regulating EMT process through multiple signaling pathways in hepatocellular carcinoma (Pathway Figure Optical Character Recognition, )
Study: PMC10995332
Link: https://pfocr.wikipathways.org/figures/PMC10995332__F2.html
Set type: pathway
Association: protein-pathway associations extracted from figures in published literature
Measurement: association by literature curation

Genes (11):
- NLK (nemo like kinase)
- NKD1 (NKD inhibitor of Wnt signaling pathway 1)
- CD44 (CD44 molecule (IN blood group))
- FZD7 (frizzled class receptor 7)
- APC (APC regulator of Wnt signaling pathway)
- WNT1 (Wnt family member 1)
- MYC (MYC proto-oncogene, bHLH transcription factor)
- LEF1 (lymphoid enhancer binding factor 1)
- CTNNB1 (catenin beta 1)
- RAC1 (Rac family small GTPase 1)
- WNT3A (Wnt family member 3A)
